Organism: Xenopus tropicalis
Source: Alliance of Genome Resources disease annotations
Evidence codes: IEA electronic annotation

Associated genes (1):
- lrp5 (LDL receptor related protein 5): implicated via orthology, IEA based on LRP5 (Hsa)

Disease: exudative vitreoretinopathy 4
An exudative vitreoretinopathy that has material basis in homozygous, compound heterozygous, or heterozygous mutation in the LRP5 gene on chromosome 11q13.2.
Identifier: DOID:0111411
Synonyms: EVR4
Parent terms: is a exudative vitreoretinopathy; is a autosomal genetic disease
